# AMYLOID PRECURSOR PROTEIN COMPLEX 1

Organism: Homo sapiens
Source: Enrichr library CM4AI U2OS Protein Localization Assemblies
Set type: subunits of a protein complex or assembly
Resource: https://cm4ai.org/

Genes (10):
- TJAP1 (tight junction associated protein 1)
- APBA2 (amyloid beta precursor protein binding family A member 2)
- NFX1 (nuclear transcription factor, X-box binding 1)
- RNF25 (ring finger protein 25)
- APLP2 (amyloid beta precursor like protein 2)
- APLP1 (amyloid beta precursor like protein 1)
- USP20 (ubiquitin specific peptidase 20)
- IQSEC2 (IQ motif and Sec7 domain ArfGEF 2)
- APP (amyloid beta precursor protein)
- APBA3 (amyloid beta precursor protein binding family A member 3)
